positive regulation of cell communication by chemical coupling (GO:0010652)
Mus musculus, miEAA, GO Annotations indirect mature

microRNAs (18):
- mmu-miR-144-3p
- mmu-miR-16-1-3p
- mmu-miR-181a-5p
- mmu-miR-19b-3p
- mmu-miR-1a-3p
- mmu-miR-206-3p
- mmu-miR-222-3p
- mmu-miR-324-3p
- mmu-miR-425-5p
- mmu-miR-466f-3p
- mmu-miR-466q
- mmu-miR-467f
- mmu-miR-503-3p
- mmu-miR-669c-3p
- mmu-miR-672-3p
- mmu-miR-7212-3p
- mmu-miR-7b-5p
- mmu-miR-8118
